# HP_GENERALIZED_ONSET_SEIZURE

Organism: Homo sapiens
Source: MSigDB 2026.2.Hs, Human Phenotype Ontology

Generalized-onset seizure. A generalized-onset seizure is a type of seizure originating at some point within, and rapidly engaging, bilaterally distributed networks. The networks may include cortical and subcortical structures but not necessarily the entire cortex. [https://orcid.org/0000-0002-0736-9199, PMID:20196795, PMID:23739099, PMID:28276060, PMID:28276064, PMID:6790275]

Members (404):
AARS1, ABCC8, ACBD6, ACSF3, ADGRG1, ADGRV1, ADNP, ADPRS, ADRA2B, AFF3, AFG2A, AFG2B, AFG3L2, AIFM1, ALDH4A1, ALDH5A1, ALDH7A1, ALMS1, ANO10, AP2M1, APC2, APOE, ARHGEF9, ARID2, ARX,
ASAH1, ATAD3A, ATP1A1, ATP1A3, ATP6V0C, ATXN10, AVPR2, BAIAP2, BCKDK, BORCS8, BRAT1, BTD, BUB1B, C1GALT1C1, CACNA1A, CACNA1E, CACNA1H, CACNA2D1, CACNB4, CAMK2A, CAMTA1, CAPRIN1, CARS1, CARS2, CASK,
CASR, CDK13, CDKL5, CEP85L, CHD2, CIC, CILK1, CLCN2, CLCN4, CLN8, CLPB, CNKSR2, CNTN2, CNTNAP2, COG2, COL3A1, COL4A2, COQ5, COQ8A, COX8A, CPA6, CPLX1, CRELD1, CST3, CSTB,
CTCF, CTNND2, CUX2, DARS2, DBR1, DCX, DDX59, DHDDS, DHFR, DMXL2, DNM1, DNM1L, DOCK7, DOHH, DOT1L, DPAGT1, DPM1, DPM2, DPM3, DYRK1A, ECM1, EEF1A2, EFHC1, EHMT1, EIF4A2,
ELFN1, ELOVL4, EPG5, EPM2A, ERCC2, ERCC3, EXOC8, EXTL3, EZH2, FAM177A1, FAR1, FBXL4, FBXO28, FDXR, FGF13, FGFR3, FRYL, FTL, FZR1, GABBR2, GABRA1, GABRA3, GABRA5, GABRB3, GABRD,
GABRG2, GAD1, GALC, GAMT, GATAD2B, GBA1, GCK, GDI1, GJA5, GJA8, GLB1, GLUD1, GLUL, GNAI1, GNAO1, GNB1, GOSR2, GPAA1, GPHN, GPT2, GRIN1, GRIN2A, GRIN2D, GRM7, GRN,
GTF2E2, GTF2H5, GTF3C3, GTPBP2, GUCY1A1, GYS1, HACE1, HCN1, HCN2, HECW2, HNRNPC, HNRNPK, HNRNPU, HYMAI, IER3IP1, IFT140, INPP4A, INS, IREB2, JKAMP, JRK, KARS1, KCNA1, KCNB1, KCNC2,
KCNH5, KCNJ10, KCNJ11, KCNMA1, KCNQ2, KCNQ3, KCNT1, KCNT2, KCTD7, KDM6B, KIF4A, KLHL20, KNSTRN, KPTN, LAMA2, LAMB1, LGI1, LMNB2, LNPK, LONP1, LRPPRC, LRRC7, MAPK1, MAPK10, MARCHF6,
MAST3, MBOAT7, MCCC1, MDGA2, MDH2, MECP2, MED13, MED16, MEGF8, MFSD8, MICAL1, MOCS3, MPLKIP, MSL2, MT-ATP6, MT-ND1, MT-ND2, MT-ND3, MT-ND4, MT-ND5, MT-ND6, MT-RNR1, MT-TF, MT-TH, MT-TI,
MT-TK, MT-TL1, MT-TP, MT-TQ, MT-TS1, MT-TS2, MT-TV, MT-TW, MTHFR, MTOR, MTR, MYCN, MYT1L, NAA10, NADK2, NARS1, NBEA, NDE1, NDUFA1, NDUFA13, NECAP1, NEDD4L, NEU1, NEUROD2, NEXMIF,
NFKB2, NFU1, NGLY1, NHLRC1, NIT1, NSD1, NTNG1, NTRK2, NUBPL, NUS1, OPHN1, OSTM1, OTUD7A, PACS2, PAFAH1B1, PAK3, PCDH12, PCDH19, PCYT2, PDX1, PEX2, PGAP1, PGAP2, PGBD5, PHGDH,
PI4K2A, PIDD1, PIGA, PIGH, PIGM, PIGP, PIGQ, PIGT, PIK3CD, PLAA, PLAGL1, PLP1, PLPBP, PMM2, PNKP, POGZ, PPFIA3, PPFIBP1, PPP2CA, PPP2R5C, PPP3CA, PRDM8, PRICKLE1, PRMT7, PRORP,
PRRT2, PSAP, PSEN2, PTPMT1, PTRH2, PUM1, PURA, RAB11B, RAI1, RAPGEF2, RARS2, RELN, RFX7, RHOBTB2, RNF113A, RNU2-2, RNU4ATAC, RNU5B-1, RORB, RPL10, RRP12, SAMD12, SATB1, SATB2, SCARB2,
SCN1A, SCN1B, SCN2A, SCN8A, SCN9A, SDHA, SDHAF1, SDHB, SDHD, SEC31A, SEPSECS, SETBP1, SETD1B, SIK1, SLC12A5, SLC1A2, SLC1A4, SLC25A12, SLC25A15, SLC25A22, SLC2A1, SLC32A1, SLC35A3, SLC38A3, SLC4A10,
SLC6A1, SLC6A11, SLC6A19, SLC9A6, SMARCA2, SMC1A, SMPD1, SMS, SON, SPOUT1, SPTAN1, SRPX2, STAT3, STX1B, STXBP1, SUCLA2, SYNGAP1, SZT2, TANGO2, TARS1, TBC1D24, TBCD, TMEM63B, TMX2, TNRC6A,
TRAPPC9, TREX1, TRIM8, TRIT1, TRMT10A, TRPM3, TSEN15, TSEN2, TSEN34, TSEN54, TUBA1A, TUBB2B, TUBB3, UBE3A, UGGT1, UNC13A, VPS50, VPS53, WAC, WDR26, WDR62, WWOX, XK, YARS1, YEATS2,
YWHAG, ZBTB18, ZEB2, ZFX

Exact source: HP:0002197
